Organism: Homo sapiens
Source: Harmonizome
Gene-disease associations sourced from curated repositories, GWAS catalogues, animal models and the scientific literature

## Infective Otitis Externa
Genes: SLC9A6

## Wound Sepsis
Genes: FLT3, FLT3LG

## Palmoplanter Hyperkeratosis
Genes: RSPO1

## Congenital Anomaly Of Rectum
Genes: COX7B, HCCS, NDUFB11, PIGV

## Lymphatic Malformation
Genes: EPHB4, GJC2, PIEZO1, VEGFC

## Persistent Fetal Uterus
Genes: CEACAM19

## Carbamoyl Phosphate Synthase 1 Deficiency
Genes: ASL, CPS1, TMEM70

## Dream Enactment Behavior
Genes: REM1

## Hemodialysis-Associated Amyloidosis
Genes: B2M, IL1B, IL6

## Hyper-Igm Immunodeficiency, X-Linked, With Ectodermal Dysplasia, Hypohidrotic
Genes: CD40LG, IKBKG, TNF

## Warsaw Breakage Syndrome
Genes: COL11A2, DDX11, PARP1, RAD17

## Beta Thalassemia Minor
Genes: HBA2, HBB, HFE, PMCH

## Abnormal Palmar Dermatoglyphics
An abnormality of the dermatoglyphs, i.e., an abnormality of the patterns of ridges of the skin of palm of hand. (Human Phenotype Ontology, HP_0001018)
Genes: BCOR, CHD7, NAA10, PORCN, SEMA3E

## Acute Sciatica
Genes: GAL, OPRM1

## Isolated Growh Hormone Deficiency
Genes: CSHL1, GH1, GHRH, GHRHR, POU1F1

## Anxiety Acute
Genes: CDC42

## Islet Cell Adenoma
Genes: IGF2, RPS15

## Erosive Gastroduodenitis
Genes: ABCB6, ABCC1

## Dissociation
Genes: SLC6A4

## Esophageal Squamous Intraepithelial Neoplasia
Genes: CEACAM5, GSTM1, PTGS2, TLR9, WT1

## Acute Depression
Genes: SLC6A4, TPH1

## Cluster C Personality Disorder
Genes: HTR1A, MAOA, SLC6A4, TPH2

## Cutaneous Polyarteritis Nodosa
Genes: ADA2, TNF

## Itk Deficiency
Genes: EOMES, ITK, MTA2, SH2D1A

## Rosacea-Like Dermatitis
Genes: TLR2

## Clear Cell Sarcoma, Of Tendons And Aponeuroses
Genes: ATF1, BRAF, CD6, DDIT3

## Cryptogenic Multifocal Ulcerous Stenosing Enteritis
Genes: PLA2G4A

## Gas Bubble Disease
Genes: TCOF1

## Pulmonary Failure
Genes: VDR

## Childhood Acute Promyelocytic Leukemia With Pml-Rara
Genes: AIDA, BAK1, CCNA1, FLT3, KIT, PRAM1


Collection: DisGeNET Gene-Disease Associations
